Gene set: MED1
Species: Homo sapiens
Database: Harmonizome dataset NURSA Protein-Protein Interactions
Description: mediator complex subunit 1. The activation of gene transcription is a multistep process that is triggered by factors that recognize transcriptional enhancer sites in DNA. These factors work with co-activators to direct transcriptional initiation by the RNA polymerase II apparatus. The protein encoded by this gene is a subunit of the CRSP (cofactor required for SP1 activation) complex, which, along with TFIID, is required for efficient activation by SP1. This protein is also a component of other multisubunit complexes e.g. thyroid hormone receptor-(TR-) associated proteins which interact with TR and facilitate TR function on DNA templates in conjunction with initiation factors and cofactors. It also regulates p53-dependent apoptosis and it is essential for adipogenesis. This protein is known to have the ability to self-oligomerize. [provided by RefSeq, Jul 2008] (NCBI Entrez Gene Database, 5469)
Link: http://www.ncbi.nlm.nih.gov/gene/5469
Set type: interacting protein
Association: protein-protein associations by co-occurrence of proteins in complexes recovered using IP-MS
Measurement: protein complex by immuno-precipitation followed by mass spectrometry

Genes (10):
- MED17 (mediator complex subunit 17)
- MED14 (mediator complex subunit 14)
- MED23 (mediator complex subunit 23)
- MED4 (mediator complex subunit 4)
- MED27 (mediator complex subunit 27)
- MED30 (mediator complex subunit 30)
- MED20 (mediator complex subunit 20)
- MED24 (mediator complex subunit 24)
- MED16 (mediator complex subunit 16)
- MED8 (mediator complex subunit 8)
